Transcription factor: HES5 (hes family bHLH transcription factor 5)
Species: Homo sapiens
Database: ChEA3 tissue library, skin
Content: genes co-expressed with the factor in samples of this tissue

Co-expressed genes (300):
IGFL3, BBOX1, NGB, DUX4L13, KRT17P2, B4GALNT3, CAPNS2, CSKMT, EIF4A1, LGALS7, LIPM, CWH43, KLC3, CARD18, DNAJB2, JSRP1, TENT5B, C2CD4C, CLTB, CTB-102L5.4, EIF4A2, ADGRF4, EPS8L1, KRT17P3, RP11-76H14.2,
LGALS7B, RP3-399J4.2, EPO, RPL37P6, IFNK, TAF1D, FAM25BP, CLIC3, RDH12, ARHGEF37, RP11-433C9.3, IGFL2, ZNF70P1, PKP3, PRELID2P1, FASTKD4, KRTAP13-5P, KRT17P6, OTX2P1, DMKN, FAM89A, MROH3P, BNIPL, LAD1, CEBPA,
TUBB2A, C15orf62, RP11-15D14.1, EPHB3, CA15P2, RP11-757F18.3, SLC32A1, LLGL2, RP5-1061H20.3, RHOV, GGT1, TMEM79, PWWP2B, AC136352.2, SOWAHB, CRB3, CYP2D6, CDC34, RAET1E, HES4, VN2R10P, MRGPRG, HNRNPA1P25, RP11-356C4.6, KLK5,
ZBTB7B, GGTLC2, REXO1L2P, TRIM51HP, SCGB1D5P, AC020915.2, TGM1, RABEPKP1, USP17L12, USP17L19, OR52M1, USP17L21, FAM231A, EFNA3, RP11-451H23.2, TAAR1, BNIP3P30, RP11-735A19.2, NIPA2P5, OR51G2, RP11-69H14.9, GGTLC1, GGTLC3, NOS2P2, OR6M3P,
AC006499.4, RP11-200A13.3, RP11-81M19.1, RP3-437C15.2, AP000435.3, GS1-184P14.2, BNIP3P36, CICP9, NIPA2P1, SLC9B1P3, GS1-590J6.2, OR51A6P, NOS2P1, OR6K2, FAM90A17, CTD-2022H16.3, SOCS5P2, OR5D14, HMGB3P6, LHFPL7, PPP1R26P2, CICP2, RP11-129H15.4, KRT75, KRT17P1,
PPFIA3, OR2AJ1, KLHDC8B, ADGRB1, NTF6G, RP11-44K6.5, RP11-393K19.1, APOA5, TFAP2D, RP11-339F13.2, OR10T1P, ADCY9, CADM4, GRID2IP, KRT6B, FLRT3, IL36RN, RP11-436P7.2, RP4-730D4.1, ART1, OR5H15, CDKN2B, AGRP, MRPS17P9, PHKG1P2,
MYCL, KRT8P38, TINCR, SOCS5P1, RP13-75G22.1, KCNJ4, OR1N2, SLC29A4P1, RP11-637O19.3, IL20RB, OR2AG1, S1PR5, SCNN1B, ANKRD35, RP11-395L14.13, GPR148, AC073135.3, HIP1R, RP11-382B18.3, PHLDB3, ABHD17AP6, TMEM45B, ZNF705A, ABHD17AP4, TPBGL,
RP11-44F21.4, SERPINB7, RP13-395E19.2, EVPL, AC080125.1, SCRT2, CYP4B1, EPGN, BICD2, RP11-284B18.3, XXBAC-BPG246D15.9, IL17RC, AC139712.2, PCDHA14, SPTSSB, USP17L15, CRYBG2, SLC39A2, SULT2B1, RP11-80H5.5, ZAN, BORCS6, KLK8, LGALS9C, RP5-981L23.2,
PRELID3BP6, OR7A1P, ZNF75A, FGF11, MLC1, NLRP6, KRT18P29, CDC37P1, KRT8P35, PLEKHA7, RP11-118M12.1, EVPLL, HCG4P11, TRIM43CP, PRRG2, RP11-626K17.5, DUSP8P1, SACK1G, CSPG4P13, PMM2P1, RNF103-CHMP3, SPRR1B, RP11-616L12.4, NLRP10, GPRIN2,
RPL32, KRT16P4, SBF1P1, RBBP8NL, ZNF710, IFFO2, RNF225, F2RL1, GMCL1P2, MRGPRE, ATP5PD, CPTP, RHOD, SLC66A2, EFNA1, SP6, TMPRSS13, ABLIM2, KRT18P54, JUP, RP4-614C10.4, NDUFAF4P1, RP11-373N24.2, SPATA31E1, RP11-104H15.12,
KRT8P47, DENND1C, STARD10, OSBPL9P4, KRT6A, PRSS8, GPRASP3P1, AC005539.2, IRX4, LIMK2, HTR3E, SDR16C5, PRAMEF14, GNA15, HR, IL18, SDCBP2, RP11-173G21.1, SFN, IL38, OR11I1P, GPR25, KRT16, LMTK3, GGTLC5P,
GIPC1, GRK1, A2ML1, LCE1A, SLC10A6, KRT16P6, RP11-227D13.2, RP11-147L13.7, PLCD1, KIF1C, CYB5R1, CELF3, NBEAL1, SLC22A7, SBSN, ELOA3BP, KRT80, TMEM86A, WNT10A, CELSR2, RNF39, MAB21L4, CTD-2410N18.5, VWA2, KHSRPP1
